Organism: Homo sapiens
Source: Enrichr library Rare Diseases GeneRIF ARCHS4 Predictions
Set type: genes associated with a disease
Resource: https://www.ncbi.nlm.nih.gov/gene/about-generif

Genes (200):
C5, ANG, HPN, C1RL, ITIH2, SLC13A5, SLC39A14, AGFG2, ERF, PIPOX, PHEX, PABPC1L, INHBE, SERPIND1, MASP2, HPR, C4B, C3, MAN2C1, KPNA7, UGT2B10, MSLNL, AMBP, MST1P2, C8B,
CYP8B1, SERPINF2, AMDHD1, ADH1A, ACCSL, A1BG, SAA4, LGR6, RAB17, ABCB4, ORM1, APOA2, CEMIP2, TUBB7P, GRAMD1A, TF, HDAC10, APOM, COL27A1, TRIM24, MAP3K12, ACTL8, MST1, RARRES2, SLC38A3,
TENT4A, ST3GAL2, HPD, ECHDC2, ARHGEF40, FMO5, SERPINC1, CFI, ITIH1, LRG1, ALDH4A1, C4A, C3P1, BOD1, SLC25A47, RTEL1-TNFRSF6B, MLXIPL, MST1L, APOC4-APOC2, SULT2A1, ABCC6P1, SMO, CPN2, AHSG, FGB,
UNKL, KLB, IHH, APOA5, INHBC, HP, ABCG8, CSNK1D, PHKA2, LRP5, GPC3, HGFAC, G6PC1, APOH, NLRP9, RGN, OOEP, MAT1A, HYAL1, CYP2E1, CPB2, ACIN1, AFM, CFHR2, PLG,
ASGR1, SERPINA4, SLC22A7, ABCC6, F11, NAIF1, PAH, IGF2BP3, DCDC2, SLC2A2, PRODH2, DPYS, PROC, CYP11A1, COL18A1, PON1, FGFR4, F7, KNG1, C8A, SMLR1, ENOSF1, ORM2, POR, TMPRSS6,
SARDH, SBNO2, SLC47A1, CYP21A2, BCL2L10, TRIM77, LCAT, FSHR, UROC1, SERPINA10, C2, SLC26A1, SERPINA7, PLCXD1, SERPINA1, VTN, FTCD, NLRP4, SLC12A4, INHA, ADH4, FGL1, GCKR, BMP6, ACSS3,
UNC93A, CYP2D6, F2, QPRT, ARG1, GLYATL1, ARHGEF10L, TUBB8P7, ADH6, AGXT, GNMT, ALB, AGMO, ZNF687, ZNF276, FGA, ZNF840P, STAR, NCAPD2P1, DOT1L, GGA2, AGT, MOV10, WEE2, MRNIP,
MBL2, HPX, USP35, HSD17B6, EME2, SERPINA5, ABCC3, ITIH4, TCF7L1, DHH, ASGR2, AOX1, SCARB1, CYP11B1, OBSL1, SERPINA11, EBLN1, NR5A1, CYP2C8, F10, HSPG2, ITIH3, C4BPA, SEMA4G, FARP1

Gene list: Pituitary hormone deficiency combined 3
